# bacteriocin immunity

Organism: Pseudomonas aeruginosa PAO1
Source: Gene Ontology annotations
Aspect: biological process
Evidence codes: IDA direct assay; IEA electronic annotation

A process that mediates resistance to a bacteriocin: any of a heterogeneous group of polypeptide antibiotics that are secreted by certain bacterial strains and are able to kill cells of other susceptible (frequently related) strains after adsorption at specific receptors on the cell surface. They include the colicins, and their mechanisms of action vary.

Genes annotated directly (2):
- imm2 (pyocin-S2 immunity protein): involved in, IDA PMID:8491711; IEA
- PA0984 (colicin immunity protein): involved in, IEA

Identifier: GO:0030153
Parent terms: is a toxin metabolic process
